Disease: ankyrin-B-related cardiac arrhythmia
Species: Mus musculus
Database: Rat Genome Database disease ontology annotations
Description: A heart disease characterized by a broad spectrum of cardiac arrhythmias including; bradycardia, sinus arrhythmia, delayed conduction/conduction block, idiopathic ventricular fibrillation, and catecholaminergic polymorphic ventricular tachycardia that has material basis in heterozygous mutation in the ANK2 gene on chromosome 4q25-q26.
Identifier: DOID:0111700
Synonyms: ANK2-RELATED DISORDER; ankyrin-B syndrome
Parent terms: is a autosomal dominant disease; is a Cardiac Arrhythmias
Evidence codes: IAGP association of genotype and phenotype; ISO sequence orthology

Genes annotated directly (1):
- Ank2 (ankyrin 2, brain): IAGP from MouseDO; ISO from CTD; ISO from OMIM; 1 more
